positive regulation of programmed cell death
Homo sapiens, miEAA, miRPathDB GO Biological process mature

microRNAs (78):
hsa-miR-23a-3p, hsa-miR-29a-3p, hsa-miR-19a-3p, hsa-miR-301b-3p, hsa-miR-221-3p, hsa-miR-30b-5p, hsa-miR-196b-5p, hsa-miR-18a-5p, hsa-miR-376c-3p, hsa-miR-30a-3p, hsa-miR-892b, hsa-miR-518c-3p, hsa-miR-96-5p, hsa-miR-15a-5p, hsa-miR-141-3p, hsa-miR-155-5p, hsa-miR-138-5p, hsa-miR-204-5p, hsa-miR-182-5p, hsa-miR-200a-3p, hsa-miR-6826-5p, hsa-miR-135a-5p, hsa-miR-126-3p, hsa-miR-130b-3p, hsa-miR-451a,
hsa-miR-184, hsa-miR-20a-5p, hsa-miR-200b-3p, hsa-miR-491-5p, hsa-miR-16-5p, hsa-miR-133a-3p, hsa-miR-9-5p, hsa-miR-148a-3p, hsa-miR-30a-5p, hsa-miR-27b-3p, hsa-miR-1469, hsa-miR-130a-3p, hsa-miR-199a-5p, hsa-miR-301a-3p, hsa-miR-218-5p, hsa-miR-92a-1-5p, hsa-miR-206, hsa-miR-214-3p, hsa-miR-15b-5p, hsa-miR-133b, hsa-miR-125b-5p, hsa-miR-505-5p, hsa-miR-21-5p, hsa-miR-125b-1-3p, hsa-miR-30c-5p,
hsa-miR-205-5p, hsa-miR-301a-5p, hsa-miR-29b-3p, hsa-miR-34a-3p, hsa-miR-195-5p, hsa-miR-200c-3p, hsa-miR-22-3p, hsa-miR-193a-3p, hsa-miR-92a-2-5p, hsa-miR-17-5p, hsa-miR-296-5p, hsa-miR-4295, hsa-let-7g-3p, hsa-miR-145-5p, hsa-miR-106a-5p, hsa-miR-128-3p, hsa-miR-203a-3p, hsa-miR-429, hsa-miR-27a-3p, hsa-miR-331-3p, hsa-miR-223-3p, hsa-miR-93-5p, hsa-miR-34c-5p, hsa-miR-125a-5p, hsa-miR-135b-5p,
hsa-miR-34a-5p, hsa-miR-6732-5p, hsa-miR-146a-5p
